antigen receptor-mediated signaling pathway
Homo sapiens, Harmonizome dataset GO Biological Process Annotations 2015

A series of molecular signals initiated by the cross-linking of an antigen receptor on a B or T cell. (Gene Ontology, GO_0050851)

Link: http://amigo.geneontology.org/amigo/term/GO:0050851
Set type: biological process

Genes (118):
- ABL1 (ABL proto-oncogene 1, non-receptor tyrosine kinase)
- BAX (BCL2 associated X, apoptosis regulator)
- BCAR1 (BCAR1 scaffold protein, Cas family member)
- BCL10 (BCL10 immune signaling adaptor)
- BCL2 (BCL2 apoptosis regulator)
- BLK (BLK proto-oncogene, Src family tyrosine kinase)
- BMX (BMX non-receptor tyrosine kinase)
- BTK (Bruton tyrosine kinase)
- BTN3A1 (butyrophilin subfamily 3 member A1)
- CACNB3 (calcium voltage-gated channel auxiliary subunit beta 3)
- CACNB4 (calcium voltage-gated channel auxiliary subunit beta 4)
- CARD11 (caspase recruitment domain family member 11)
- CARMIL2 (capping protein regulator and myosin 1 linker 2)
- CD19 (CD19 molecule)
- CD247 (CD247 molecule)
- CD28 (CD28 molecule)
- CD38 (CD38 molecule)
- CD3D (CD3 delta subunit of T-cell receptor complex)
- CD3E (CD3 epsilon subunit of T-cell receptor complex)
- CD3G (CD3 gamma subunit of T-cell receptor complex)
- CD4 (CD4 molecule)
- CD79A (CD79a molecule)
- CD79B (CD79b molecule)
- CHUK (component of inhibitor of nuclear factor kappa B kinase complex)
- CSK (C-terminal Src kinase)
- CTLA4 (cytotoxic T-lymphocyte associated protein 4)
- ENAH (ENAH actin regulator)
- FOXP3 (forkhead box P3)
- FYB1 (FYN binding protein 1)
- FYN (FYN proto-oncogene, Src family tyrosine kinase)
- GATA3 (GATA binding protein 3)
- GRAP2 (GRB2 related adaptor protein 2)
- HLA-DPA1 (major histocompatibility complex, class II, DP alpha 1)
- HLA-DPB1 (major histocompatibility complex, class II, DP beta 1)
- HLA-DQA2 (major histocompatibility complex, class II, DQ alpha 2)
- HLA-DQB1 (major histocompatibility complex, class II, DQ beta 1)
- HLA-DQB2 (major histocompatibility complex, class II, DQ beta 2)
- HLA-DRA (major histocompatibility complex, class II, DR alpha)
- HLA-DRB1 (major histocompatibility complex, class II, DR beta 1)
- HLA-DRB3 (major histocompatibility complex, class II, DR beta 3)
- HLA-DRB4 (major histocompatibility complex, class II, DR beta 4)
- HLA-DRB5 (major histocompatibility complex, class II, DR beta 5)
- IKBKB (inhibitor of nuclear factor kappa B kinase subunit beta)
- IKBKG (inhibitor of nuclear factor kappa B kinase regulatory subunit gamma)
- INPP5D (inositol polyphosphate-5-phosphatase D)
- ITK (IL2 inducible T cell kinase)
- KLHL6 (kelch like family member 6)
- LAT (linker for activation of T cells)
- LAT2 (linker for activation of T cells family member 2)
- LAX1 (lymphocyte transmembrane adaptor 1)
- LCK (LCK proto-oncogene, Src family tyrosine kinase)
- LCP2 (lymphocyte cytosolic protein 2)
- LIME1 (Lck interacting transmembrane adaptor 1)
- LYN (LYN proto-oncogene, Src family tyrosine kinase)
- MALT1 (MALT1 paracaspase)
- MAP3K7 (mitogen-activated protein kinase kinase kinase 7)
- MAPK1 (mitogen-activated protein kinase 1)
- MEF2C (myocyte enhancer factor 2C)
- MNDA (myeloid cell nuclear differentiation antigen)
- NCK1 (NCK adaptor protein 1)
- NCKAP1L (NCK associated protein 1 like)
- NFAM1 (NFAT activating protein with ITAM motif 1)
- NFATC2 (nuclear factor of activated T cells 2)
- NFKB1 (nuclear factor kappa B subunit 1)
- NFKBIA (NFKB inhibitor alpha)
- PAG1 (phosphoprotein membrane anchor with glycosphingolipid microdomains 1)
- PAK1 (p21 (RAC1) activated kinase 1)
- PAK2 (p21 (RAC1) activated kinase 2)
- PAK3 (p21 (RAC1) activated kinase 3)
- PDE4B (phosphodiesterase 4B)
- PDE4D (phosphodiesterase 4D)
- PDPK1 (3-phosphoinositide dependent protein kinase 1)
- PIK3CA (phosphatidylinositol-4,5-bisphosphate 3-kinase catalytic subunit alpha)
- PIK3CB (phosphatidylinositol-4,5-bisphosphate 3-kinase catalytic subunit beta)
- PIK3CD (phosphatidylinositol-4,5-bisphosphate 3-kinase catalytic subunit delta)
- PIK3R1 (phosphoinositide-3-kinase regulatory subunit 1)
- PIK3R2 (phosphoinositide-3-kinase regulatory subunit 2)
- PLCG1 (phospholipase C gamma 1)
- PLCG2 (phospholipase C gamma 2)
- PLEKHA1 (pleckstrin homology domain containing A1)
- PRKCB (protein kinase C beta)
- PRKCQ (protein kinase C theta)
- PRKD2 (protein kinase D2)
- PSEN1 (presenilin 1)
- PSEN2 (presenilin 2)
- PTEN (phosphatase and tensin homolog)
- PTPN6 (protein tyrosine phosphatase non-receptor type 6)
- PTPRC (protein tyrosine phosphatase receptor type C)
- RBCK1 (RANBP2-type and C3HC4-type zinc finger containing 1)
- RELA (RELA proto-oncogene, NF-kB subunit)
- RFTN1 (raftlin, lipid raft linker 1)
- RIPK2 (receptor interacting serine/threonine kinase 2)
- RNF31 (ring finger protein 31)
- RPS27A (ribosomal protein S27a)
- SH2B2 (SH2B adaptor protein 2)
- SKAP1 (src kinase associated phosphoprotein 1)
- SLA2 (Src like adaptor 2)
- SPG21 (SPG21 abhydrolase domain containing, maspardin)
- STK11 (serine/threonine kinase 11)
- STOML2 (stomatin like 2)
- SYK (spleen associated tyrosine kinase)
- TAB2 (TGF-beta activated kinase 1 (MAP3K7) binding protein 2)
- TEC (tec protein tyrosine kinase)
- THEMIS (thymocyte selection associated)
- THEMIS2 (thymocyte selection associated family member 2)
- THY1 (Thy-1 cell surface antigen)
- TNFRSF21 (TNF receptor superfamily member 21)
- TRAF6 (TNF receptor associated factor 6)
- TRAT1 (T cell receptor associated transmembrane adaptor 1)
- TXK (TXK tyrosine kinase)
- UBA52 (ubiquitin A-52 residue ribosomal protein fusion product 1)
- UBB (ubiquitin B)
- UBC (ubiquitin C)
- UBE2N (ubiquitin conjugating enzyme E2 N)
- VASP (vasodilator stimulated phosphoprotein)
- VAV3 (vav guanine nucleotide exchange factor 3)
- WAS (WASP actin nucleation promoting factor)
- ZAP70 (zeta chain of T cell receptor associated protein kinase 70)
